Organism: Canis lupus familiaris
Source: Gene Ontology annotations
Aspect: biological process
Evidence codes: IEA electronic annotation; ISS sequence or structural similarity

Genes annotated directly (3):
- STX1B (syntaxin 1B): involved in, IEA
- GPR158 (G protein-coupled receptor 158): involved in, IEA
- BGLAP (bone gamma-carboxyglutamate protein): involved in, ISS

Further genes annotated to more specific terms (1):
- NLGN1 (neuroligin 1)

GO term: positive regulation of neurotransmitter secretion
Any process that activates or increases the frequency, rate or extent of the regulated release of a neurotransmitter.
Identifier: GO:0001956
Synonyms: up regulation of neurotransmitter secretion; up-regulation of neurotransmitter secretion; upregulation of neurotransmitter secretion
Parent terms: is a regulation of neurotransmitter secretion; is a positive regulation of synaptic transmission; is a positive regulation of neurotransmitter transport; is a positive regulation of secretion by cell
Regulates: positively regulates neurotransmitter secretion
Child terms with annotated genes: positive regulation of spontaneous neurotransmitter secretion (1); positive regulation of synaptic vesicle exocytosis (1)
